Organism: Homo sapiens
Source: Harmonizome dataset dbGAP Gene-Trait Associations
Set type: trait
Association: gene-trait associations curated from genetic association studies
Measurement: genetic association by data aggregation from genome-wide association and other genetic association studies

Genes (87):
FADS1, SCN10A, NOS1AP, CAV1, SCN5A, CNOT1, CEP85L, ARHGAP24, KCNQ1, RNF207, ATP1B1, TBX5, EPB41L2, KCNE1, MAX, LIG3, PKHD1, MEIS1, KCNH2, SPAG16, AUH, RYR2, TRG, TET2, CTNNA3,
C1QTNF7, HDAC9, WNT11, SLC1A2, ADGRD1, NRG1, SCN1A, CPNE4, NREP, FOXO3, CSMD1, APOO, TOP2B, IMMP2L, MIR99AHG, HMCN1, FRMD4A, HLA-DPB2, CPA6, EIF4ENIF1, CORO2B, MPP7, CDH13, RASGRF1, AKT3,
KIAA1549, NAMPT, ARHGEF10, SYN3, STK32B, THSD7A, ANKS1B, CLNK, DDX10, ADGRL3, XYLB, PROM1, ARHGAP10, RASGRF2, SFRP2, TLE1, COL8A1, VPS37A, MSRB3, JAZF1, PTPRD, OR9Q2, MICAL2, CDC50CP, GRM8,
PTPRQ, DOCK4, CYP4F2, ARNT2, MCF2, MCHR2, SLC14A2, CHORDC2P, GIMAP1, INO80D, CMSS1, FILIP1L

Set: Electrocardiography
Recording of the moment-to-moment electromotive forces of the HEART as projected onto various sites on the body's surface, delineated as a scalar function of time. The recording is monitored by a tracing on slow moving chart paper or by observing it on a cardioscope, which is a CATHODE RAY TUBE DISPLAY. (Experimental Factor Ontology, EFO_0004327)
